Calcitonin-like ligand receptors
Homo sapiens, Harmonizome dataset Reactome Pathways 2014

Link: http://www.reactome.org/PathwayBrowser/#/R-HSA-419812
Set type: pathway

Genes (10):
- CALCRL (calcitonin receptor like receptor)
- CALCR (calcitonin receptor)
- IAPP (islet amyloid polypeptide)
- ADM2 (adrenomedullin 2)
- RAMP2 (receptor activity modifying protein 2)
- RAMP3 (receptor activity modifying protein 3)
- RAMP1 (receptor activity modifying protein 1)
- CALCB (calcitonin related polypeptide beta)
- ADM (adrenomedullin)
- CALCA (calcitonin related polypeptide alpha)
